GLIS1 (GLIS family zinc finger 1)
Homo sapiens, ChEA3 tissue library, hematopoietic

Content: genes co-expressed with the factor in samples of this tissue

Co-expressed genes (300):
COL6A1, LAMC1, COL6A2, HTRA1, DPYSL3, MMP2, LOXL1, FKBP10, CHPF, ATOH8, PCOLCE, SRPX, MMP14, RCN3, FN1, NIBAN2, VASN, COL6A3, IGFBP4, MXRA8, WNT5A, MRC2, ADAMTS15, LRP1, GPC1,
DNER, HAS1, STC2, WLS, COL16A1, CLMP, PAPPA, PRRX2, MRGPRF, SH3PXD2B, PYGB, RPS6KA2, ABLIM3, TPM2, FOXQ1, CA12, TGFBI, LAMB1, FSTL1, LTBP2, RP11-100G15.7, STX1A, FBN1, COL1A2, ITGB5,
B3GNT9, TUBB3, EMILIN1, COL7A1, ADAMTS5, SPEG, LAMA4, SSC5D, ITGA3, IGFBP6, AMOTL2, P3H3, PCDHGA2, DMBT1, TERT, GAS6, NT5E, CEP170B, ANGPTL2, PAPPA2, OLFML2B, RTN4RL1, PCBP4, GPR39, HRCT1,
IRS1, PDGFRB, ENG, SNED1, SIX2, SNPH, HOXC10, PAMR1, EFEMP2, FIBIN, SERPINE2, CD276, SLC1A1, IQCJ-SCHIP1, COL13A1, CTSL, TNS2, PCDHGA4, DKK3, DCBLD2, TRAM2, MEDAG, TBX15, SHC1, COL5A2,
GPR37, FOXC2, BX842568.1, PLXNA1, IRX2-DT, LPAR1, TMEM59L, SCARA3, COL5A1, NQO1, ANTXR1, ADRA1B, ITGA5, SCARF2, CAVIN3, TNC, PLOD1, KCNMA1, ZBTB45P2, FJX1, QSOX1, ANGPTL4, ARMCX2, CD151, MT2A,
MAGEC2, RP11-834C11.12, IFI6, SERPINH1, GTSF1L, FAM20C, TRPV4, LURAP1L, CTD-2020P22.1, PHB1P16, OR12D3, OR2A14, LRRC31, SERINC2, CIMIP7, CDK2AP2P3, UQCRBP3, RP11-341D18.6, RP11-112L18.1, RP11-566H16.1, IGLVIV-53, ANPEP, CRISP1, OR4C3, BDKRB2,
ZCCHC24, ZP3RP, PTGER4P2, LOXL2, OR4C46, VEGFA, AL353997.11, PIH1D2, CDK2AP2P1, RP11-439E19.6, WNT5B, DHX57, OR8J3, RP4-604G5.3, CDH20, PCDH18, RPL5P19, PC, FHOD3, GLIS2, SYDE1, ITGB1, AC140725.8, LTBP3, TIMP2,
LAMB2, RP11-589M2.1, SEMA3F, ITGA11, CNOT12, GNG12, TBC1D16, TMEM158, NOX5, THBS2, COPZ2, OR4C7P, LTBP1, APOC3, YME1L1, TSPAN4, KIRREL1, PXDN, SERPINE1, VEGFC, RP11-362I1.2, CD248, COL1A1, TRIM75, FOXG1,
FZD8, AKR1B1, USP9YP9, STC1, KRT18P8, OSMR, ADAMTS1, ID4, CDK2AP2P2, HOXD4, SEPTIN10, GALNT5, CERCAM, TWIST2, ADAMTS12, PLPP3, TGM2, FOXD1, SOX9, RP11-554D14.1, PROK1, CAVIN1, AC027612.3, LCE1E, PDGFRA,
NTM, ERRFI1, TRNP1, PLIN4, RP11-75L1.6, IGFBP3, RP11-234P3.4, IFNWP19, RP11-295K3.1, DCN, CAV1, SPARC, RP11-382F24.1, ITGBL1, CDH11, SMIM10L2B, PRRX1, MAGI1, TENM3, HTR1E, PLEKHA3, DDR2, SUCLA2P2, PDLIM4, NBL1,
NAGS, AGRN, CIDEC, LCE1F, CCDC85B, NPAS2, RGMB, KAZALD1, IL1R1, SPSB1, LA16C-2F2.5, LOC102724560, TNFRSF12A, RP11-405F3.2, RP11-754I20.1, CLUHP2, CLDN17, C6orf15, EDDM3DP, HEPH, AC006160.8, RP11-589C21.1, CCDC166, VPS37D, KRT19P4,
RPS29P28, AF238380.8, FBXL7, POLR3KP2, RAB11FIP5, RP11-380I10.3, LCE1B, FAP, BX072566.1, GBA2, ZDHHC1, MFGE8, ADM, DUX4L33, TAF1A, NFE2L1, KRT18P24, TMEM184B, ADAM12, POTED, CYP2A7P1, COL3A1, CGB2, KNOP1P3, GLI3
